Gene list: parietal cortex
Species: Mus musculus (genes given as human orthologs)
Database: Harmonizome dataset Allen Brain Atlas Adult Mouse Brain Tissue Gene Expression Profiles
Description: The upper central lobe of the cerebral hemisphere, separated from the temporal lobe below by the lateral sulcus, but continuous at the posterior end of that sulcus, and separated from the frontal lobe by the central sulcus. Behind, it is continuous with the occipital lobe on the lateral surface, but separated from it by the parietooccipital sulcus on the medial surface. (BRENDA Tissue and Enzyme Source Ontology, BTO_0001001)
Set type: tissue
Association: gene-tissue associations by differential expression of gene across tissues
Measurement: gene expression by in situ hybridization

High expression (270):
QTMAN, SNAP25, DCBLD2, ABCD2, RPF2, DPP8, HECW2, AFAP1L1, LY6E, JDP2, SMTNL1, NETO2, MAST3, IL17RA, KATNAL1, UNC50, RAB6A, ACTR1B, RPAP3, LMTK2, NDFIP2, ATP6V1G2, MDH1, GSC2, DUSP3,
LRP1, RETREG2, GPR20, CDPF1, PPP1R37, CAV2, CYRIB, BRSK2, BMP1, STARD3, GASK1B, PPM1L, GSDMA, GPR21, ATP2B2, PAK1, NEXN, CHRM3, LOC101928761, KCNB1, GABRA1, KRT77, STARD8, ZNF281, CCNT1,
C1orf210, LRRC4C, BRINP1, STEEP1, SAFB, SYTL2, BANP, ADAM18, DDX19A, UNC13A, FAM8A1, CCDC9, MICAL1, PDE8B, SORL1, PAK5, CHMP7, OVOS2P, PEX11G, AP4S1, C7orf25, MYO18A, BLNK, CLDN17, ARPP19,
LOC101928220, EID2, SLC30A4, TET3, VPS8, PIP5K1C, USP44, ZNF830, UBE2G1, GCA, UTP25, PPID, SRPK2, TMEM14A, CATSPERZ, YPEL3, LTB, SLC39A1, STAMBP, RGS4, CBX6, POLR3H, CDC27, LNPK, PLEKHA4,
DLG1, TBC1D20, PTK2, CHRND, RORB, SOAT2, ATG4C, SPATA31F1, BAG5, TPI1, EIF4EBP1, TMEM42, HOXD12, TMEM132D, CIT, PCLAF, RAB17, DACT2, PACSIN1, TMEM196, EXTL1, BORCS6, SLC4A11, CREB3L4, ABRACL,
OR10J5, MIB1, ACRV1, GIPR, EPOP, DSN1, FERRY3, MLIP, HPGDS, ZDHHC8, BRSK1, RNF214, TSPAN5, FADD, PCDHB4, ADAM33, TTLL11, IER5L, TVP23B, CDH12, FOXN4, GSTK1, SCN1B, KLHDC1, DMTN,
HERC3, FBXO22, CCDC166, POP1, NQO1, AKIRIN1, CCAR2, PRICKLE1, CTU1, ACAP1, ADAP1, EXT2, DLGAP3, AGMAT, NDRG3, OPCML, DCAF5, CCNG2, RASSF3, LAMP5, SEC13, GIPC1, IPO7, WDR5, PHYHIPL,
ATP1A1, CCHCR1, CCNG1, CAMK1G, WNT10A, RNF146, EFNB1, GPBAR1, MUC20, DNAJB5, R3HDM2, PDCD10, ZNF382, KIAA1549L, TBC1D30, ADRB1, SUGCT, C11orf68, GPR158, LRRC57, AMMECR1L, NOC4L, PAF1, TNNT3, R3HDM1,
PADI3, KCNH7, STX1A, EGLN1, FAM110D, ANXA11, TMEM215, PPME1, ZBTB45, HPS6, KALRN, OLFM2, NSG2, TRPM8, OR2B11, ASPSCR1, MBOAT2, RAB1A, IGFBP6, ECD, KCNRG, E2F3, GADD45A, ZIC4, PRICKLE2,
CAMTA2, RFTN2, PDZRN3, SLC25A53, SPRED1, TNPO2, G2E3, ITPA, ARFGAP3, DYM, ANGEL1, CACNG2, TMEM151A, UTS2R, CRY2, JSRP1, MTX1, CEBPD, DPEP3, CAMSAP2, DCTN6, NUDT3, OIP5, CUX2, BTBD8,
CDC26, MIMS2, SELENOK, FAAH, IGFN1, SPATS2L, WASHC5, CLEC4F, SETD3, SORCS1, WDR83, PREX1, KLF10, IER5, MMADHC, MSRB1, ARHGEF25, POLI, BRD7, RALY

Low expression (409):
MEP1B, TSHB, ATP2C2, SLC8B1, MAGEB1, NLRC5, ARHGAP6, FAM161A, TUBE1, SLC9B1, MGMT, ANKRD29, SLC6A4, SLC45A2, A2M, CBLN3, OR6S1, PARD6G, GFUS, CDK1, SVOPL, GLUD1, IL17RB, MS4A3, PCSK6,
MMP8, CLDND2, GLB1L3, CNPY1, NCAPG2, ADAMTS1, BPIFA1, SPAST, SLC39A12, EMP1, ATF3, SLC6A16, VSX2, FCGRT, C1QL2, ZNF618, SNX22, HOPX, C4orf51, ELMO3, GEMIN4, MKRN2OS, AKNA, TAS2R42, CHRNB1,
GMPS, LHFPL3, LOC730159, PMCH, HLA-DQA1, CBLIF, B4GALT4, LRIG1, HIGD1A, TMX1, SLC6A12, ABCA9, TNNI3, MYLK, GPN3, PDE1C, KCTD19, RTEL1, N4BP2, SLC22A2, CRABP1, IL13RA2, EXOSC1, ABCA12, SLC18A1,
RYR3, KRT14, IL17RC, YTHDF2, CPA6, AQP4, AVIL, GRXCR2, METTL21A, EXD1, ISOC1, QKI, MORN2, APOOL, ADCY5, DIPK1C, SUV39H2, STAT3, FGFR1, NBR1, MAPK3, SLC16A3, ASPN, CA13, NOTCH3,
SEBOX, RAB34, AMIGO2, DAPL1, STK32A, AXIN1, PELO, PCBP3, C19orf38, ADAM28, ABCG8, SLC13A2, FFAR2, MOGAT2, CFAP206, GPX7, CNOT6, SMOC1, GNAT1, NACA, JMJD8, JUND, NTS, GRB10, RFTN1,
SLC67A1, ANKUB1, PIGV, GALNT17, PGM1, CD44, CCDC171, CAPN13, BTC, CRB1, FZD8, ABCC6, TERB2, RNASET2, S100A16, RLIG1, STAB1, GCH1, NRG4, LHX5, FRS3, ANO6, OR4C3, SLC5A3, GPR139,
LIMK2, NHSL1, TXNIP, AMPD3, SERPINH1, MALL, GALR1, PDLIM2, CMTM8, KLK3, CD81, ARMH3, CLN3, SLCO3A1, RGS3, HAND1, PBX3, EBF3, GPC4, KRT28, C1QTNF6, UPK3BL1, ATP5PF, FADS1, JUN,
UBE2L3, GPR171, STX16, HOXB13, IQCF1, CDC73, ELOF1, TULP4, PLD2, NEDD9, SLC34A1, TKTL1, SNX20, ENTPD2, NDRG2, ETAA1, KCNJ13, CDC42EP5, HTR2C, CACFD1, DDX3X, FHL1, TSPAN4, HTR2B, NFYC,
FSTL1, MT-ND3, ATP11A, ELMO1, IP6K2, ZAN, MASP2, STPG4, ASPM, CCT4, ZBTB20, SLC2A9, IRF7, TMPRSS11A, LRRC8A, CREBZF, GNGT1, SLC25A43, CALB2, NAPEPLD, BAIAP3, IRAK3, HDGF, IGF2, ABCA13,
CLU, FGD6, GFRA1, EHD4, SOX13, SSC4D, DNAJC5G, CCDC146, LYSMD3, TMEM184B, RASA1, SLC13A3, DAAM2, CCDC6, ATP2B3, TFF3, C16orf95, LVRN, SHC4, TYR, PCDHB2, LRRC72, NRSN2, DLX2, SCARB1,
SREBF1, GBP2, MIMS1, ECH1, SLC22A12, GJA1, COX4I2, FIGNL1, CHRM5, PPP2R2B, MLC1, SPARC, WSB1, TIMP1, TPPP3, SHISAL1, GPR37, VPS35L, FCER1G, GBA1, GPR65, GABARAP, PAK2, DPYSL3, SLC38A4,
DLL1, SPATS1, SEMA6D, TMPRSS12, EML6, ZFX, EXOSC3, TMUB1, FBXW10, MACROD1, DNAI7, CYP2J2, APOBEC3B, ALKBH4, PLPP5, CAPS2, AMY2B, HEPACAM2, CACNG5, PKD2L2, TMCC3, SGPP1, NCOA4, MARVELD3, GLP1R,
SLC16A10, BNIPL, POLR2M, SDC4, NELL1, RCBTB2, PLA2G12A, HDAC11, BLCAP, TMEM176A, MSS51, TACR3, SLC9A8, SPOCK2, SLCO1A2, SAMHD1, ZCCHC12, SLC9B2, CDKL4, PDZK1, HDAC10, PLA2G1B, UBD, TNFRSF21, WSCD1,
FAM162B, POFUT2, STEAP3, STX18, ATOH1, CLDN7, CARHSP1, NECAB2, KCNE4, PRSS37, CACUL1, BAMBI, PDGFRB, CEP112, GLTP, CD74, RBM4, ABCB10, JARID2, SLC6A11, MTHFD2L, FBXL13, IRF1, CDS2, NR1H4,
EOMES, DPP6, CMTM7, LSM12, ZNF263, DBI, SLC6A13, KLKB1, WDR6, TMEM63A, MMD2, GNPDA2, UBALD1, PCDHB1, ATP10B, ASB6, ODAD4, CRTC3, SMS, BCAN, DPPA4, SLAMF9, CERS3, EPPIN-WFDC6, TMPRSS6,
FOXR1, NGDN, CFAP161, ITGB2, BICC1, SELENOP, PALB2, UBN2, SLC4A8, IFRD2, ANKRD10, CHIA, GFAP, CANX, SNTB1, S100PBP, IGBP1, PRKN, MARCHF8, EPB41L4A, CCDC106, INPP4B, UCKL1, CP, EIF4A3,
AARSD1, APOE, PTPN18, TMEM106C, CDC42BPG, PRMT2, POC1B, ARL14, EFCAB7
